Signature: Breast_Habermann09_18genes
Species: Homo sapiens
Database: GeneSigDB
Description: Supplemental Table 2: Expression levels of genes that are potentially involved in the maintenance of genomic stability.
Tissue: Breast
Study organism: Human
Platform: Custom cDNA Array
Source paper: PMID 19101988, TableS21

Genes (17):
AURKA, FGFR1, CCNA2, TP53, CCND3, RPS6KA1, CDH1, BIRC5, ST7, SMC1A, CCNE1, RB1, RB1CC1, FGFR2, APC, CCND1, BUB1
